UFC1 (Homo sapiens): relations recorded in MSigDB transcription factor motif sets

UFC1 has its expression controlled by AR; E4F1; ELK1; ETS1; GABPA; GABPB1; GABPB2; STAT1; TCF3.